Organism: Xenopus tropicalis
Source: Gene Ontology annotations
Aspect: molecular function
Evidence codes: IBA biological aspect of ancestor

Genes annotated directly (2):
- gck (glucokinase (hexokinase 4)): enables, IBA
- hk1 (hexokinase 1): enables, IBA

GO term: mannokinase activity
Catalysis of the reaction: ATP + D-mannose = ADP + D-mannose 6-phosphate.
Identifier: GO:0019158
Parent terms: is a hexokinase activity
